Disease: myopathy, lactic acidosis, and sideroblastic anemia 1
Species: Caenorhabditis elegans
Database: Alliance of Genome Resources disease annotations
Description: A myopathy, lactic acidosis, and sideroblastic anemia that has material basis in homozygous or compound heterozygous mutation in PUS1 on 12q24.
Identifier: DOID:0111185
Synonyms: MLASA1; PUS1-RELATED CONDITION
Parent terms: is a myopathy, lactic acidosis, and sideroblastic anemia
Evidence codes: IEA electronic annotation

Associated genes (1):
- pus-1 (Pseudouridylate synthase 1 homolog;tRNA pseudouridine synthase): implicated via orthology, IEA based on PUS1 (Hsa), Pus1 (Mmu)
